Organism: Homo sapiens
Source: miEAA, NPInter mature

microRNAs (60):
hsa-miR-105-3p, hsa-miR-127-3p, hsa-miR-1271-3p, hsa-miR-1305, hsa-miR-130b-3p, hsa-miR-132-3p, hsa-miR-138-2-3p, hsa-miR-141-3p, hsa-miR-143-3p, hsa-miR-151a-3p, hsa-miR-182-3p, hsa-miR-19a-3p, hsa-miR-19b-1-5p, hsa-miR-200a-3p, hsa-miR-203a-3p, hsa-miR-205-3p, hsa-miR-212-5p, hsa-miR-216a-3p, hsa-miR-217-5p, hsa-miR-2276-3p, hsa-miR-29b-2-5p, hsa-miR-301b-3p, hsa-miR-302a-3p, hsa-miR-30a-3p, hsa-miR-30d-3p,
hsa-miR-30e-3p, hsa-miR-3133, hsa-miR-3163, hsa-miR-3166, hsa-miR-3169, hsa-miR-3185, hsa-miR-365a-3p, hsa-miR-365b-3p, hsa-miR-3681-3p, hsa-miR-381-3p, hsa-miR-425-3p, hsa-miR-4282, hsa-miR-449c-3p, hsa-miR-4770, hsa-miR-499a-3p, hsa-miR-509-3-5p, hsa-miR-509-3p, hsa-miR-513a-3p, hsa-miR-514a-3p, hsa-miR-514b-3p, hsa-miR-518a-3p, hsa-miR-527, hsa-miR-542-3p, hsa-miR-548a-3p, hsa-miR-548b-3p,
hsa-miR-548f-3p, hsa-miR-548u, hsa-miR-589-3p, hsa-miR-590-3p, hsa-miR-607, hsa-miR-6088, hsa-miR-7-2-3p, hsa-miR-9-5p, hsa-miR-940, hsa-miR-96-5p

microRNA set: ALG5
